Organism: Mus musculus
Source: Gene Ontology annotations
Aspect: biological process
Evidence codes: IDA direct assay; IMP mutant phenotype

Genes annotated directly (2):
- Dguok (deoxyguanosine kinase): acts upstream of or within, IDA (occurs in erythrocyte) PMID:1664183; IDA (occurs in enucleate erythrocyte) PMID:7918681
- Pnp (purine-nucleoside phosphorylase): acts upstream of or within, IMP (occurs in immature alpha-beta T cell) PMID:10859343; IMP (occurs in immature alpha-beta T cell; occurs in thymus) PMID:9122228

Further genes annotated to more specific terms (2):
- Nudt15 (nudix hydrolase 15)
- Samhd1 (SAM domain and HD domain, 1)

GO term: dGTP metabolic process
The chemical reactions and pathways involving dGTP, guanosine triphosphate.
Identifier: GO:0046070
Synonyms: dGTP metabolism
Parent terms: is a purine deoxyribonucleotide metabolic process; is a deoxyribonucleoside triphosphate metabolic process; is a purine deoxyribonucleoside triphosphate metabolic process
Child terms with annotated genes: dGTP catabolic process (2)
